Organism: Mus musculus
Source: Mouse Genome Informatics, Mammalian Phenotype annotations of single-gene genotypes

Genes whose perturbation gives this phenotype (1):
- Pbx1 (pre B cell leukemia homeobox 1): Pbx1<tm1Mlc>/Pbx1<tm1Mlc> PMID:11566859

Phenotype: outer ear hypoplasia
decrease in the number of normal cells in normal arrangement in the outer ear, typically resulting in decreased size
Identifier: MP:0030297
Synonyms: auricle hypoplasia; auricular hypoplasia; hypoplastic auricles; hypoplastic ear pinnae; hypoplastic external ear; pinna hypoplasia
Parent terms: is a small ears
